# split hand-foot malformation

Organism: Homo sapiens
Source: GenCC gene-disease validity submissions

Genes (8):
- EPS15L1 (epidermal growth factor receptor pathway substrate 15 like 1): supportive (autosomal dominant, Orphanet) PMID:29023680
- BHLHA9 (basic helix-loop-helix family member a9): definitive (autosomal dominant, G2P) PMID:22147889 PMID:23790188
- TP63 (tumor protein p63): supportive (autosomal dominant, Orphanet) PMID:10839977
- WNT10B (Wnt family member 10B): supportive (autosomal dominant, Orphanet) PMID:18515319 PMID:20635353
- DLX5 (distal-less homeobox 5): supportive (autosomal dominant, Orphanet) PMID:24496061
- DLX6 (distal-less homeobox 6): supportive (autosomal dominant, Orphanet) PMID:28611547
- DYNC1I1 (dynein cytoplasmic 1 intermediate chain 1): strong (autosomal dominant, PanelApp Australia) PMID:22914741 PMID:25231166
- MAP3K20 (mitogen-activated protein kinase kinase kinase 20): moderate (autosomal dominant, Ambry Genetics)

Identifier: MONDO:0016576
